L-DOPA receptor activity
Homo sapiens, Gene Ontology annotations

Combining with L-DOPA to initiate a change in cell activity. L-DOPA is the modified amino acid (2S)-2-amino-3-(3,4-dihydroxyphenyl) propanoic acid, and is the precursor to dopamine, norepinephrine (noradrenaline) and epinephrine.

Identifier: GO:0035643
Synonyms: L-beta-(3,4-Dihydroxyphenyl)alanine receptor activity
Parent terms: is a neuropeptide receptor activity
Aspect: molecular function
Evidence codes: IBA biological aspect of ancestor; IDA direct assay

Genes annotated directly (1):
- GPR143 (G protein-coupled receptor 143): enables, IDA PMID:18828673; IBA
